Factor: MEN1 (menin 1)
Organism: Homo sapiens
Source: GTRD 20.06 (part 2 of 4)
Method: at least one ChIP-seq meta-cluster of the factor in the promoter, -1000 to +100 bp from the transcription start site

Bound genes, continued:
RASA1, MTHFSD, AP1S3, RAP1GAP, TBL2, MTX2, RBM19, ENSG00000273088, COA7, SLC33A2, ANKRD46, PHF7, CTDP1, ADAT1, PON2, EFNB2, ABHD12, BBC3, TIGD5, DMTN, PAXIP1-DT, AC127024.2, SUPT4H1, GTF2E2, CAPNS1,
JADE2, AC079305.1, SMUG1, ATF7-NPFF, SERINC5, TXNDC12, IL1R1, RSPH3, ENSG00000257303, RN7SL574P, CKAP2, FRS3, ENSG00000254762, RPS10, EEF1E1, AL512506.1, NDUFS7, SMARCAL1, ACACB, TTC41P, MIR4479, PPP2R5C, WT1-AS, PSME3, EML4,
SH3GLB1, RPL18A, ARHGEF12, MOB4, CLCN7, ENSG00000268173, CNKSR3, DACT3-AS1, CSRNP1, PSMC3, RNF38, LRRC37A3, RAB3IP, PLGRKT, DDB2, AC138207.4, ARMC5, PIGW, LOC107985532, ENSG00000272916, GAB2, HMMR, AC018553.2, AL160408.2, GAS5,
CHURC1, EFCAB6, NUCB2, PHRF1, ENSG00000259522, PTPN9, TMT1A, NOL10, SYNRG, TRMT10C, BCL10, NCOA1, PSMD12, PABPC1, OIP5, B4GALT6, ENSG00000280571, FAM151B, NFAT5, MAP2K1, AC034102.6, PSMD1, TNFRSF10A, ZNF606, ERGIC2,
UBE2A, ZNF749, ENSG00000176124, DENND3-AS1, AC239799.1, IRAK1, NUP214, EPN2, DYRK3-AS1, ELOA-AS1, CNOT1, SLC41A3, MRPL16, PCBP1, IPO11, PSMD13, GBF1, NDUFA5, ENSG00000245958, ENSG00000158169, PPIF, LSM6, SNORD58B, FAN1, FAM131B-AS2,
SAE1, LPIN2, POLRMT, PINK1, TADA3, FOSB, ANKMY1, PTP4A2, ENSG00000249741, SIRAL1, KRI1, VPS13D, TMEM106A, TMEM187, TPI1P2, PDIA6, KIDINS220, SLFN5, PTPRA, FAM53B, RCBTB1, ISG15, RNF145, UBE2M, MARCHF3,
ERI3, DPY19L4, RAB3IL1, SMG8, ENSG00000225398, TMEM232, TRAM1, ZBTB25, NMRAL1, NAXD-AS1, GOLGA2, AC006205.1, PEPD, NRGN, TMEM107, RGL4, ZNF207, ATIC, BRI3, VPS37C, ENSG00000280129, PKP4, MANEA, RNVU1-21, SNORD58A,
SLC25A42, SNORD54, PLEKHB2, LYL1, PDF, PHLPP1, DECR1, C12orf60, BTNL12P, LINC01446, SNORD118, LOC107986277, PIP4P1, AL627171.1, GRPEL2, ACO1, SLC43A3, DNAJA1, BRWD1, MAP4K3-DT, LOC105376060, MEN1, RPPH1, BEND6, DNAL1,
ERLIN1, TRA2A, AC073314.1, USP38-DT, KIN, ARHGAP33, MFF, EPN1, TOR1B, CUL9, ENSG00000259424, USP16, AL109811.4, CCS, SSBP1, SENP6, NHSL1, TSC1, DNAAF5, FNTA, ATXN7, FTCDNL1, FGL2, CENATAC, NDUFA8,
PDE4DIPP6, ENSG00000269921, ENSA, RHOG, PRC1, MLST8, RNF187, PAM, MEGF9, ZNF292, CHCHD3, TBC1D8, ACAA1, GIT2, NFE2L3, ANXA2R, MIR548D1, SEC61A1, ELOF1, EMC9, LBHD1, XAF1, MPRIP, MRPL20, RAB4B,
TRPC1, C4orf46, RASSF5, AC025187.1, GATD1-DT, MLLT6, PITRM1, ANGPTL6, PIGZ, KIF9, AC135279.4, EFHB, TFG, KLHL42, MED14, COX17, ENSG00000170089, BIRC3, SNRPD2, EML4-AS1, ENSG00000063587, C6orf136, NIT2, FSTL3, GORAB-AS1,
ZNF136, ENSG00000186184, AC009118.2, RSAD2, MIR3153, LOC124900339, SKA3, EVI5, XPO7, ZNF417, TCTN1, APIP, NOL4L, H2BC18, C8orf44, ENSG00000267416, SKP2, RIF1, SERF2, SRRM1, RP9, BLZF1, ENSG00000269533, ENSG00000225039, GRHL1,
HIGD1A, RGS5, NUTF2, TRCR1, CDS1, LRRC57, ENSG00000258957, ZBTB14, KIAA0232, ENSG00000223635, MRPS28, DYNC1LI2-DT, TOP1, FEM1B, TNRC6C, DYNLT3, FADD, SURF4, PREPL, UFL1, PTS, PAXBP1, ENSG00000267165, ENSG00000256407, NDUFA11,
TSPY26P, BFAR, MYDGF, BMP2K-DT, ENSG00000228327, ATG12, ZC3HC1, VPS33B, STAU1, LINC02352, C8G, FBXL17, DMAC2, OGFOD3, HLA-A, MSANTD4, CLDN7, UHRF2, LNP1, TMUB1, ENSG00000256742, OLIG1, ZNF689, GSTO1, AC112236.2,
ZNF398, SACK1D, RBM28, AC114271.1, ENSG00000228404, ENSG00000254692, CPSF7, ENSG00000240524, AC026803.2, OGFR, TSR3, VPS39, IDNK, MED31, ZNF384, ANXA2, AC078846.1, MIR3202-2, ATP5PB, ZNF528, AC078802.1, ZFX-AS1, OIP5-AS1, SF3B5, ENSG00000283549,
VRK2, MAN1A2, ENSG00000272145, LOC124901449, H2AJ, MISFA, MGME1, CTSL, ENSG00000267174, SPA17, AC012358.3, H2AX, UBE2Q1, LOC124902860, AL355075.3, ZNF524, CREBBP, THAP7-AS1, TMEM254, ECHDC1, PIK3R1, LMLN, ENSG00000246877, GTF3C2-AS2, RWDD3-DT,
ANKRD36BP2, IMPDH1, SH2B3, CDC7, MZF1, DNTTIP2, PRKD3-DT, ETV6, VDAC3, RGS9BP, HOXA7, SOCS5, BCS1L, PXMP2, RNF149, IL12RB1, STIP1, ENSG00000253853, ALOXE3, HEXIM2, TRAPPC2B, GORAB, ENSG00000229970, OSBP2, MTPN,
DENND1A, YPEL1, ENSG00000266473, SPN, SERPINE2, VMP1, LRR1, MED9, GSTCD, ENSG00000248334, RAB3A, ZBTB48, STARD7, SNORD18B, ERCC6L2, SIKE1, CENPS, CHD1L, SNHG11, ZFPM1, NCEH1, SPTY2D1, CEP57L1, CCDC88B, ENSG00000223745,
NUSAP1, AC009133.2, ZNF684, MSL3, ZNF84, RIC1, DRC4, HROB, COX20, CALR, TMX3, CEP83-DT, SOX12, ENSG00000240063, SGSM3, C6orf89, FKBP3, ZNF354A, LSR, PPP4R3B-DT, ENSG00000235910, TRAPPC14, HAUS5-DT, CRK, MZT2B,
HMOX2, CUEDC1, ENSG00000226964, SMPD4, SNORA9, TP53BP2, EPC2, SRD5A3-AS1, MAD2L1, Telomerase-vert, ENSG00000260404, PSTPIP2, DPP8, ASCC1, AREL1, KLHL27, MAGOH-DT, ZNF160, SLC39A7, MKRN1, CDK4, ENSG00000235586, SLC18B1, CFDP1, PIK3CA-DT,
ZNF226, PTPA, UBE2B, LINC02772, AP000692.2, CCDC3, REL-DT, STXBP4, AAMDC, AL596094.1, NRAV, RPL4, DUS1L, SLC9A8, CEBPB-AS1, MAP3K20, C6orf52, ENSG00000272172, IGF1R, INPP1, FBXW4, ENSG00000234509, LNX2, PAN3, RCOR1,
AC004854.2, MYL12B, JUND, DNAH14, MRPL57, AL355472.2, METTL23, ENSG00000273432, ATOSB, ENTR1, WBP1, SENP5, HMGN1, ENSG00000270562, RHOF, MSL2, XTBD1, MYO19, AC010504.1, PHF20L1, MBOAT7, HIF1AN, ENSG00000271741, LOC124900430, RPA2,
MIR451B, GVQW3, STXBP5, STK17B, FIRRE, NPEPPS, GLRX, RNF7, TMSB4X, PHC1, PCNX4, AC069213.1, MRPS14, UBXN8, PPP1R12B, PPP2R5D, SAMM50, TMEM39B, ORC3, LIMS1, HEXIM1, ABCD3, SLC6A8, E2F1, GNG5,
UFSP2, TNRC18, ENSG00000180385, MT-TM, NEK9, ETS2, ENSG00000267340, PGLS-DT, ENSG00000228956, HEBP1, CNTRL, OAZ1, ECI1, TYW1, PDXDC2P-NPIPB14P, ENSG00000227775, WDR83, STAT2, ZNF91, TMC8, RFX7, SPACA6, EFR3A, DOP1B, SNORD27,
FAM114A2, ENSG00000235015, MAP4K5, ZRANB2, CDH1, IDH3G, ENSG00000261423, RRP7BP, REEP4, SHBG, EIF4A3, PDHX, RBM33-DT, UBE2D3, PIGQ, MCFD2, ENSG00000271538, BPI, LINC01607, MRRF, RCBTB2, MAST2, MIR4515, FSIP1, AL023806.1,
AC008494.3, PSMD6, NUDT18, RPL13A, CTU1, QSOX1, FGF2, WDR76, H2AC25, RNA5SP146, DUSP11, RN7SL525P, WDR83OS, BRD9, ABCF2, RPS24, HEATR5B, FARP2, SYTL4, NPHP3, MORC2, ZEB1-AS1, AP000769.2, AL020996.1, NDUFAF3,
FTSJ3, NDUFA13, LOC101927993, GLMN, PIK3R3, NLK, DCAF8, LAMP1, ENSG00000227540, MRPS22, LCA5L, CCNYL1, EEF1G, NUDT5, ENSG00000263620, JARID2, AFF4, ZNF48, EXOSC8, RSU1, COQ9, UCHL5, AC026191.1, APOOL, FDXR,
MUTYH, MYBL2, ENSG00000230910, ZNF17, KLF6, PTPN14, ERF, PACRGL, DDX17, ARHGEF1, GTF2F2, PI4K2B, DYNLT2, ENSG00000228782, ERCC3, ISCA2, SLC39A1, NBPF19, IGFBP7, LRSAM1, PSME2, BCAT1, SFXN1, FBXO7, ZNF627,
ZNF322, GTPBP6, DUSP23, ENSG00000235298, TAOK2, MPDU1-AS1, IRF2BPL, ENSG00000279879, EML5, PPARGC1B, CNOT9, AC004156.1, STX1B, MCF2L2, GPR146, TMPPE, MIS18A-AS1, VMAC, ENSG00000280085, IRX5, ENSG00000270316, DELE1, FRRS1, SSH3, COMMD3,
PBRM1, ENSG00000271711, ZBED6, HTT-AS, LOC124904695, ZNF592, BCL2L12, TAF4B, RFC4, ZNF140, HLA-H, BSG, SRSF10, GAN, SOS1, ANP32A, SGK3, FOS, PRRT3, TRMT5, SPRYD7, SLCO4C1, ZNF699, ARPC3, MIR4530,
ADGRL1-AS1, NIPAL2, EHMT1, ANKRD16, HELLS, RPL27A, DHTKD1, IFT57, FAM76B, CEP170, DGCR6L, PELI1, VPS37A, TRMT61B, TGFB1, SLC49A4, FAM199X, TPCN1, NECAB3, LINC01126, PDXP, RNA5SP155, MRM3, USP6NL, MIR4638,
AC067750.1, TNIP1, ENTPD1-AS1, CSTF2T, DDX19A-DT, ENSG00000260493, POFUT4, RNF135, AP005329.3, C8orf33, MAF1, TNK2, SNHG32, USPL1, ENSG00000272146, MSRA, HR, ZC3H15, AHSA2P, LINC01117, CPEB3, ARHGEF39, SNORA74D, CASP9, LENG8,
TMEM217, MRPL2, TOM1L2, STOML1, XNDC1N, GID8, TMTC4, ITGAE, SFR1, NDUFB4, DGUOK, GLTC1, GIPC1, POLR2M, NAPRT, CES2, PEX16, MRPL33, TMEM220, EPB41L3, NONO, PEX19, BORCS7, ASCC2, PKD1P6,
FUNDC2, AKR7A2, PCNX1, PLEKHA8P1, ENSG00000248050, ABCD1, TMEM106C, IFFO2, SFT2D3, NUCKS1, ID3, THEM6, CDC42SE2, PITHD1, DNM2, LSM8, NCKIPSD, TMEM222, SLC29A3, AZU1, CKMT2-AS1, REPS1, SPATS2, SIK3, ZFPL1,
RET, AGPAT3, ENO1, EZR, TSSK3, WBP2NL, PUF60, ABCC11, RABL6, CD72, LEPROTL1, PLD1, DRG1, UBE3D, GTF2IRD1P1, PRANCR, LOC105371062, CCDC38, TGM2, ANP32E, RGL1, NBPF3, RBM22, CACUL1, SLPI,
AF129408.1, ZFAND2A, SNTA1, UBP1, ENSG00000271335, HENMT1, SNX30, SEH1L, ABCA3, MRI1, NUP37, SMAD3, AC007950.2, MRPS31P5, PSMA4, GSR, RAB24, RUMY1, SAXO2, EIF5A, NBR1, ZNF347, NDUFC1, AL645941.3, ZC3H8,
GNA12, MYD88, LINC02482, CRACR2A, B3GALT6, NECAP2, ZNF431, CHMP3, ELL2, ANKZF1, CACTIN, SMARCB1, SAMD13, TBL1XR1, ENSG00000273015, ABL2, DDX55, CPEB2-DT, PTPN11, MIGA2, TSEN34, RASAL2, NCBP1, PRKCI, BNIP2,
CHROMR, AL356441.1, ENSG00000171570, DCTN5, PGLS, ENSG00000258017, ENSG00000256591, ACOX3, C1orf122, ADGRE3, AC016405.2, CEP104, STIM2-AS1, LOC124903031, STK11, LINC01148, VWA8-AS1, POMT2, DBF4, ZNF581, ENSG00000260927, MIR210, COPE, NAA80, YOD1,
ENSG00000258285, FAM162A, ENSG00000279283, PRPF18, SLC46A3, KANSL2, COX6C, CDKN2B, LOC101929270, SLC25A37, ENSG00000223401, TRPT1, KCTD9, SLC66A3, SSBP2, KIAA2012, ZBTB41, MCMDC2, ALDH3A2, SMYD3, CETN3, AMN1-AS1, ENSG00000274430, WRN, ATP2A2,
PPP2R1B, ZFAS1, PRR14L, MIR4779, NFE2L1, FAM149B1, COPB2-DT, LEPROT, SHCBP1, STK36, PLBD2, GPATCH2L, FSAF1, PWWP3A, ZNF583, KCTD10, RHPN1-AS1, SUCLG2, ZNF726, LOC115308161, RALA, HEATR5A, MT-TQ, ENSG00000216740, TIPIN,
SMIM1, CHPT1, AL136295.2, FAM120B, ENSG00000111780, AC091173.1, PKD1, EGLN3, SNIP1, PDCD2L, GOLGA4, RAD51, SNORD93, ZNF414, CKS2, RBM15-AS1, ST6GAL1, MPC1, DUSP16, PIAS1, PKIB, MPPE1, GNL3, STK26, TSLIG3C,
NCAPG2, CAGE1, CENPO, ENSG00000259498, IFT74-AS1, MON1B, MTA1-DT, SLC5A6, BRIP1, MPC2, CENPX, PRIMPOL, ANAPC16, MARCHF5, MICALL2, ENSG00000228144, ST7-AS1, FLNA, RDX, SLTM, LTB4R, COMMD5, JARID2-AS1, AC015912.3, CDK9,
GTF2H3, ZNF8-DT, COX19, PELP1, HSF1, DOCK7, CDKN2C, ENSG00000249898, HDHD5-AS1, CLP1, PTCD1, TEP1, ERCC6L2-AS1, DNAJC16, TIMM44, ZW10, DPYSL2, GOLGB1, CCDC77, ATP5MF, ADAM15, UPP2, BTBD9, PLK1, PAIP1,
HNRNPA0, DHX40, NR4A2, AQP1, SCAF11, FAF1, SNHG3, RNASEH2B, FMO5, ATP1A1, RPL13, FLNC-AS1, AC015802.4, PRKCH, DENND1B, MITD1, USP20, Metazoa_SRP, ZNF670, ATP5PD, ENSG00000188223, SNORD56, ABHD16A, NBN, AARS2,
ZNF691, MANF, TSNAX-DISC1, GCN1, CSTPP1, DNAJC28, NECTIN3, DDHD1-DT, COL6A4P1, AC133552.5, ERLIN2, DCAF5, SLC4A1, ENSG00000272663, ZNF540, ENSG00000268400, TRMT13, LINC01686, SYK, TRMU, DLAT, H2AC6, WDFY2, MYPOP, FAM50B,
DARS2, ERO1B, AHI1-DT, ATG3, ENSG00000249240, PHF21A, SGTB, ITGA7, BRMS1, ERLEC1, JMJD1C, ENSG00000267858, MIER1, OSR2, AL139384.2, GEMIN8, AL158152.2, COQ7-DT, SHFL, AC091212.1, IQCC, BAZ2B, RPS17P3, MRPS18C, PUS10,
ENSG00000234699, PSMD5, TMCO1, PHLDA3, B3GALT9, EPAS1, RSL24D1, SPCS2, CLASP2, NAV2, RASSF8-AS1, ZNF646, CCDC102B, RPA3, ENSG00000281311, AL136131.3, GRIA4, ZNF669, CENPC, YWHAH, DDHD2, RIOX1, CEP295, GET4, ODR4,
AP4S1, NBR2, TRIM36, SETD3, MORF4L1, DAXX, TMEM161B-DT, MTOR, PRKAB1, ENSG00000237298, RSPRY1, H2BC14, PURG, SLC41A3-AS1, KMO, LTBP4, CFAP210, MGAT4B, GPX7, TCF3, AURKA, AMPD3, ENSG00000225264, GCLC, HNRNPDL,
GCH1, SNORD43, C1orf159, NEK1, TSPOAP1-AS1, BCAS2, ENSG00000256678, WNT2B, NHEJ1, IRF4, DOHH, IFT46, UNG, GNAI2, TTC9-DT, ZNF280D, AL611929.1, C17orf100, AC022154.1, LOXL3, POLB, GLUD1P2, MOB1B, PPM1A, ZNF692-DT,
UBE2K, NIPBL, GLB1, SCYL1, PARL, RNASEH2A, UBA7, FUT8, PATZ1, NLRP3, COASY, DRAM2, UNKL, TPI1, RABEP1, RABGGTB, SRXN1, GALNT2, CNOT6L, TNS3, HIRA, ENSG00000258465, UQCR10, ZNF724, FAM219A,
PPP1R35, BBX, ARL16, PSMA7, DPH7, HNRNPL, PANK4, LETM2, ERVK3-1, ZWILCH, RFK, PLEKHA3, DEPDC1-AS1, GATC, ALG8, H2AC8, PATL2, MRNIP-DT, PTGER2, ARL6IP1, SNX2, MAN1B1, MTHFD1L, MBD1, TNFSF9,
ENSG00000224032, ZNF514, ENSG00000277142, COMT, GALNT6, GDPD1, GMEB1, SPATA17, ADGRE5, CSNK1G2, RTEL1, BSCL2, CCDC47, UBE2V2, RFC2, HERC3, ICMT, SNTB1, SNHG21, EIF3B, TMED8, CAPRIN2, RBSN, TRIP10, HLTF-AS1,
NCBP2, MTDH, IL12A-AS1, MIR4734, EML1, ADPRH, C17orf67, RUFY1, UHRF1, RHBDD3, MRPL17, ENSG00000225850, UTP4, ENSG00000163602, AL080276.2, MAN2B1, UMAD1, ALDOC, DPP3, ACADM, ZNF687-AS1, PLSCR3, ANKRD10, NOCT, ALKBH3,
ZNF554, RPS6, BIN3, HMGXB4, ENSG00000246250, FANCL, ZBTB44, UBL7-DT, CABLES1, ERBB2, SRRM5, PLAG1, RPL17-C18orf32, ENSG00000229666, H2AC7, HTATIP2, PEDS1, LMO2, ENSG00000254779, RASSF4, ENSG00000203761, CEP63, C11orf71, SNORA78, ENSG00000259784,
GTF3C5, LUC7L, JMJD4, SERGEF, ARHGAP12, RGMA, RNF6, ZNF281, ENSG00000250222, ZNF517, RNU7-103P, TRAF2, SIRT2, ALG10B, SENP7, TRAPPC11, AKAP10, PDPK1, ROR1, MYC, KLHL26, ZFP62, ENSG00000282907, XXYLT1, HMGN2,
ENSG00000279114, CBR3-AS1, GPAM, ZBTB49, MRPL55, EMB, TRIM52, CROT, ZNF649-AS1, MIR4425, ARMC9, IARS2, ENSG00000261553, TTC7A, APBB1, ENSG00000261242, AP002770.1, HDLBP, RAD21, NDUFAB1, PLSCR4, COLGALT1, TAFAZZIN, PLS1, LINC01409,
TESMIN, TRIM37, TMEM43, TMEM18, THAP2, NME2, WDFY3-AS2, MOSPD3, RGS3, TUBA1C, PUDP, NOM1, MBOAT2, MIR3613, AC092720.1, NOXA1, WDR70, NXT1, DHX58, EFTUD2, SRSF9, RNF103-CHMP3, ZNF787, VAPA, STAT4-AS1,
GFM2, PHF1, RPL26, SMAP2, YBX1, ENSG00000237054, NUDT19, FAM229B, CCDC122, TMLHE, LZTS3, RITA1, ENSG00000270177, NDUFB8, LOH12CR2, CFL2, ENSG00000255139, PEDS1-UBE2V1, NFATC2IP, PCIF1, AC020558.1, LRRC23, AMD1, RERE, ABITRAM,
BIVM, THADA, CCDC83, KLRG1, CXXC1, DEK, STPG2, MORN1, RFC1, NDUFAF8, FECH, SUSD6, IRAK1BP1, SOX6, ZNF230, HSPA1B, PACS2, ALG6, MT-ND5, ENSG00000244036, LMAN2L, SPCS3, AARSD1, DRAP1, ENSG00000272692,
CNOT11, CSTF1, PDCD6IPP2, BOLA1, AL392172.1, OSGIN2, ZFP1, IMMT, ZNHIT2, ENSG00000254483, ESYT1, URB2, IQCH, PRMT7, HCN3, RPS12, NPHP3-AS1, SMG9, FRYL, USP11, AC233280.1, ULBP1, RANBP9, AC010538.1, TIMMDC1,
SPRY2, RAVER1, MIR2113HG, PRKAA1, SNRPC, ZFHX2, AEN, NBPF26, UBOX5, NUDCD2, ENSG00000255198, CNBP, BEX2, MIF4GD-DT, CCND3, TNPO3, FAM193A, PRKAG1, ATP13A1, CLIC2, UNC93B1, ZMAT1, NXT2, COQ7, THRAP3,
GLRX2, DIS3L-AS1, KCTD16, ATP5MG, ALOX12, VPS33B-DT, MORN2, TXNRD1, MRPL28, CCT4, ENSG00000227398, AL139035.1, IFT54, LSG1, LNPEP, AC096536.2, ELMOD2, CC2D2B, COMMD1, ENSG00000181135, MCOLN1, BTBD3, IFRD1, OXNAD1, PRKAB2,
RPL21, ZNF75A, SPTSSB, MIR6089, RGP1, MKI67, RECQL5, AL691403.2, ANKRD40, LMF1, FIZ1, MIR4449, MAP2K7, RPL41, NUDT3, ENSG00000250159, BUD13-DT, PNP, ATP6V0D1-DT, TUT7, IMPA1, UCKL1, PIK3R4, E2F7, APOM,
MIR6859-1, UBR3, GPBP1, RNFT1-DT, ARHGAP44, FXN, FBXO31, LEMD2, CYREN, LSM1, AC004839.2, OPTN, AC025262.1, ANKRD28, PXK, ABCD2, RNU4-2, GATAD2A, MR1, MAPK1IP1L, ENSG00000262583, KDM5B, DIS3L, STX16, ENSG00000250938,
RNU7-27P, CIB1, KDSR-DT, ACTR2, ASXL2, MTERF4, SELENOS, MED28, WDR24, GRK6, TREX2, IQUB, RELA, ENSG00000249673, EIF3L, LINC00629, Z99774.1, ENSG00000234261, MED26, LARP1, SDCBP, RNU6-363P, AC022916.1, SKIC3, RPS27A,
PRPSAP1, C5orf22, TBC1D5, RASA2, SPMIP4, PCNX4-DT, GFOD1, DNAAF8, STAT5A, MAPKAPK5, TRAPPC3, NDUFB11, LINC02846, LRRC46, CFAP206, CCDC43, CERS6, SMC6, INTS13, MGST3, MGST2, ENSG00000270149, MIR301A, CFAP57, ENSG00000271361,
CHUK, PRPF19, OTUD3, PARN, STX6, ARIH1, AL049597.2, ENSG00000271380, TEX261, Y_RNA, ZNF519, MTRFR, ZNF791, ZSCAN32, MRPS2, ENSG00000270084, Z98752.4, TZMP1, ENSG00000279048, MT-ND1, ENSG00000158747, ENSG00000248503, WTAP, TIA1, LYST,
MTCO3P12, RIOK3, MARF1, PARP14, ENSG00000279140, PYURF, GUK1, AL365436.2, STX12, OCRL, DUS4L, SORBS1, PPCDC, ZNF674, EEA1, LRRC27, JMJD4P1, TPRKBP2, ADCY9, ENSG00000221031, CHLSN, TGFBR1, HNRNPH1, BRF2, FBXO28,
RAB23, FAM217B, MFSD6, ENSG00000260806, FBXW11, CDIPT, MAGI3, UROD, DHRS11, TCF19, MNT, SUGP1, AC090912.1, ACAT2, GNA13, FBXO24, ACTR8, EMC1, GTF2H4, FBXO42, SEC22B, STEEP1, NSMCE1-DT, SUGT1-DT, ZNF692,
INTS6L, CERS2, COPS4, ZNF584, ENSG00000223475, C8orf82, SNAP29, ANKRD9, BCL9, MAFG-AS1, KHDRBS2, TSPOAP1, GOLPH3, ZNF449, RNU6-375P, ZNF616, PAK1, SNORD101, CLYBL, PTER, PLAC8, TMEM203, MIR1205, RHBDD2, ACTR6,
ATP5F1C, ENSG00000249679, LOC101926907, ENSG00000279446, ABT1, DDX3X, RNU2-2, TLE3, GIPC2, AHCYL2, PEX3, PBK, TMEM8B, ENSG00000248161, SNORD32A, RPA1, MAP3K12, LYSET, IKZF5, FDFT1, TRAM2-AS1, MGAT5, SLC10A7, ABLIM2, CLPP,
TP53INP1, TAFA2, TAPBPL, PPP1R14B, CIZ1, ATE1, ACOT13, CRTC1, SLC35G1, C1orf74, RHEB, ENSG00000276784, EREG, EPS8, SOD1, BTG1, NUDT9, APOBEC3G, ZNF565, AP001412.1, THAP6, ECE1, IQCH-AS1, RPF2, CCDC61,
CAAP1, COPG2, PGAP2, ASF1A, TMEM129, SMARCD2, AC096920.1, RAB34, UBE3A, MT-TY, DNAJC13, TUSC2, ENSG00000231304, SRM, HMGA2-AS1, NT5M, DHRS1, ZFP36L1, CLDND1, UBQLN1, NOL11, TOP6BL, TXNDC9, SACS, ATP6V1F,
ANAPC7, DAG1, ZNF346, VPS13A-AS1, ZNF675, IKZF1, RBM3, NELFB, CASP8AP2, ENO2, SNORA14B, LYPLA2, DYNC1LI1, USO1, GPHRA, ANKRD52, EIF1AX, GLS, ARHGDIA, USP33, BARD1, SLC38A4-AS1, DNAJC9-AS1, MAPK8IP3, KBTBD7,
LRRC28, ZNF622, MRFAP1L2, ENSG00000224897, RXRB, USP34, AK4, ENSG00000226200, PIAS4, THBS3-AS1, AL049796.1, BUD13, AHI1, CPLANE1, TENT5C-DT, RGS2, MCM6, ENSG00000267581, TMEM128, MAPK8, HOMEZ, HNRNPC, OSTF1, SNAPC4, GSTP1,
AC098850.2, LOC105372430, ENSG00000261056, PIWIL4, CACNB3, ARK2N, ADPRM, PDXDC1, RNVU1-14, ETS1, ENSG00000277752, GIT1, CHN2, SET, DEDD, ARFRP1, WAS, DBR1, SAMD4B, ZNF326, LINC01547, ENSG00000272967, AC011455.1, IMPA2, ENSG00000223478,
SNRNP200, BRD3OS, OTUD1, PLEKHG4, SMC1B, OAS3, PHF13, GGH, ZC3H11A, AL158835.2, AC005696.1, PRKCQ-AS1, RPL14, ENSG00000279988, MYO15B, PTGR3, SCLT1, DDIT4, AK7, KRABD2, LTV1, ENSG00000267360, SNORD60, AL136309.4, ACTN4,
TET3, ENSG00000203546, CLN5, SLC23A2, EIF5, ENSG00000196741, POMT1, UBASH3A, SNX33, ENSG00000260081, KRABD5, TMEM263-DT, PDCL, MARVELD1, MT-ND4, SNORD16, TSKU, NFKB1, CDC42EP4, DEXI, ZNF106, AC009403.2, ZNF433-AS1, TECR, PARP1,
FBRSL1, CT62, ENSG00000254678, ACD, RPS3A, SMG7, HDAC2, METTL2A, PPARD, TUBG1, ENSG00000264070, LRRFIP2, ENSG00000258457, KCTD15, AC145207.2, LOC124901355, ENSG00000260565, METTL17, RHBDD1, LSM5, ARMC1, H2AC11, ENSG00000243024, UNC50, VAMP7,
ANKRD13D, POLD4, TAF12, TEAD1, AC132872.1, MAP4, ABCB6, FAM20B, VSIG10, GSN-AS1, USP28, RNF19B, IMPDH2, ZNF445, AUP1, ATF7IP2, HMBS, AL137009.1, ERMARD, RANBP3-DT, ENSG00000235214, NRSN2, ALPK1, BCOR, ENSG00000204055,
AC007250.1, TRIM9, ENSG00000239280, PEX5, UBE2J2, TIFA, MRPL48, ATG10, CPM, OSBPL9, C2CD2L, SMIM2-AS1, GTF2IP12, ATF7IP, ATP8B1-AS1, CDNF, ENSG00000250299, GNB1L, ENSG00000234636, ZBTB22, FLJ38576, NUP50-DT, LXN, PAK4, CDC20-DT,
TP53I13, KIAA0586, MTMR4, BTBD1, ARL1, NRL, DNAI1, MLLT1, C15orf40, GFM1, BMPR1A, TRIM13, ENSG00000245768, C1orf174, RAB5A, SFSWAP, MCM8-AS1, ABHD2, KEL, ENSG00000235189, PAAF1, VAMP4, LOC124901405, TDRKH-AS1, TMEM67,
AC005759.1, IZUMO1, ENSG00000223653, METTL22, EIF2B3, FTX, SCARNA17, ENSG00000229539, ZNF559-ZNF177, SEC11C, SIN3A, SRSF4, ERICH6, MEMO1, FOXRED2, AC022098.4, DIAPH1, SLC60A1, NHLRC1, H2BC5, ENSG00000269590, LOC105377134, C5orf34, PLPBP, CFAP119,
PLA2G4E-AS1, WEE2-AS1, PPP3CC, HLX-AS1, ME1, SNAP23, PMAIP1, MAP1S, EGLN2, DGKE, ELOB, TTPAL, UBE2R2, JUNB, AEBP2, ZEB2-AS1, AL161421.1, RFFL, HNRNPH2, AL109614.1, ENSG00000283563, SRP54, COXFA4, NKIRAS1, PIP5KL1,
CREM, ENSG00000203497, ENSG00000226977, NKIRAS2, YAP1, RTN3, TTC19, ZNF18, CFAP184, ITPR3, CTH, WDCP, CSNK2B, MVK, BLTP3B-DT, XKR9, CNOT10, AFF1, BBIP1, CATSPERD, ZSCAN18, FANCI, RO60, ZNF674-AS1, MINDY2,
LINC00570, PPP1R9B, WSB2, ZNF44, INTS14, UBXN4, TMPO, ENSG00000258658, PXT1, PTPN7, SYAP1, KRAS, MIR4727, ZNRF2, RNVU1-3, SNRPD1, ERG28, SWT1, MRPL43, MED12L, SNORD26, MBIP, MRPS35, CIITA, PFKP,
ENSG00000273345, NUP153, PARP3, ENSG00000279354, ZNF460, MBTPS1, PDHA1, LDLR, FCSK, DMTF1-AS1, AC007834.1, TONSL, CDC25B, GPR150, RNU6-1219P, GPR160, MIR320C1, ADSS2, DHODH, TOLLIP-DT, WDR37, LIMK1, AC025287.2, SELENOH, ENSG00000268889,
ATXN2L, CYBRD1, CCDC86, CUL4A, RRM1, MT1X, IFRD2, TSC22D2, FAM234B, EFCAB13, SNORD46, DDX19A, DBNL, SCP2, ENPP3, RRAGC-DT, AC120498.9, SUGCT, SNRPA, FAM221A, MMD, RPL27, AASDHPPT, H1-4, XIAP,
ZDHHC16, RPL13P5, POU2F1, MIR23A, CCNT1, VPS9D1-AS1, UQCC3, RUBCN, TATDN2, AC053503.5, LINC00863, ENSG00000267305, LYNX1, ARPC5L, RHOBTB3, FBXO34-AS1, MIA2, AC009309.1, RBM23, CYB5B, SF3B2, CETN2, MRPS17, TESK2, ZNF879,
MRPS27, MDC1, PRPF39-DT, DNAJB6, ING3, PTGES2, ERCC8, MYL6B, MIR6777, ENSG00000255254, SLC23A1, MT-TS2, NANS, ARRDC1-AS1, S100A6, ITPKC, HERC5, UBN2, LOC107984948, ENSG00000247324, USP9X, TBC1D2, ENSG00000228015, RARS2, SMARCAD1,
ENSG00000236021, MAP2K3, LINC01089, AC008764.6, SZRD1, EIF2B5, TWSG1, SNAPC2, ITGA5, AC007493.2, PLXDC2, ERP29, ABR, CBFB, CCND2-AS1, ENSG00000255073, METTL2B, AC005614.1, GSS, DLEU2, A1BG, HMGA1, CEP57, ANGEL2, METTL8,
ACAD10, VDAC2, ENSG00000236008, LTN1, TPP2, MIR8078, SNRPF-DT, IFI27L1, ANAPC5, CFAP61, ZFHX4, ARRDC1, RAP1A, GOLGA4-AS1, DUSP18, PARP2, DOT1L, SNF8, TET2, NEURL1B, GALNT1, GPHRB, LILRA2, AC015795.1, UBB,
KRIT1, STK4-DT, HNRNPLL, ENSG00000279414, GAGE13, RANBP6, WDR26, B4GALT1-AS1, PIKFYVE, XRCC2, H1-10, LINC01134, MADCAM1, PSMD14, RTTN, TSPAN3, ENSG00000196295, SPCS1, IL1RAP, ASPM, ENSG00000283201, RRN3P1, C6orf120, ENSG00000268061, SCFD1,
CD55, EP300, KCTD5, HSP90AB1, ENSG00000279306, AFMID, AC137630.3, NCKAP5L, ENSG00000260526, ELP3, PTMA, ENSG00000262001, ELP2, TNFRSF1A, AC020978.4, RPL7, SERBP1, PRKAG2, N4BP2, GAR1-DT, ARFGEF1-DT, LOC105374796, CCDC51, SNORA10, CHCHD1,
EMC2, POLR1F, MRPL34, INTS3, ZKSCAN1, ENSG00000231770, AC231533.1, ENSG00000277469, CDC5L, THOC5, ENSG00000271991, TPRA1, OGDH, RIDA, TNIK, LOC124902280, DDX24, ENSG00000261575, CENPK, MTO1, PSMB4, EIF4A1, CEP41, EIF3F, LFNG,
BRAF, DNAJB5-DT, MIR3181, PASK, LGALS8, YAE1-DT, ENSG00000233797, ENSG00000253582, LRRC37A6P, AKNA, C2CD3, RAET1K, MAN1B1-DT, EOLA1, CMC2, RABGAP1L-DT, AFG2B, ACAP2, TXNL4A, PTRH2, KCNIP2-AS1, TRAIP, DHRS12, PFKFB3-AS1, PRKX,
SAT1-DT, NAT10, VPS35L, PIK3CB, TBCCD1, CDCA7L, FAM86KP, AGTPBP1, RBFA, ENSG00000225806, GLUL, LIMD1, UBE2E1, CCDC82, EIF3E, AC005082.1, ARF4, EMC10, ENSG00000273596, MYLIP, ECI2-DT, CHID1, LRPPRC, BTF3L4, RPL32P3,
ENSG00000256028, ZNF501, TUBB4B, CDC123, LIPA, ELMO1, CNOT6, VWDE, DERL1, ARFGAP1, HEATR4, KMT2A, TERF2, NFKBIB, FOSL1, DYNC2I1, CCNB1, STOML2, AC110769.2, KCNQ4, AQR, CFAP96, GON7, GTF2A1, USP30,
SNORD45C, FAM78A, ATXN1L, TTC9, EPDR1, C1GALT1C1, CTSD, TTLL1, CHD7, C1orf53, ENSG00000259053, HAAO, NEDD4L, CIAO3, ATP6V1H, EIF2AK3-DT, HILPDA, ITGB3BP, ACP1, FCHO2, CZIB, WIPI2, STAG1, LRWD1, PTPN12,
STARD3, ANO6, RNPS1, NRM, AC022007.1, GRPEL1, H4C2, DNASE1L1, ZC3H10, GNA15, CYP2R1, HSPA13, IQGAP2, KDM7A, NCOA6, DHCR7-DT, VPS28, GNE, LBH, ITM2BP1, AC084082.1, NR2F1, RAB31, GPCPD1, ZNF235,
MTIF2, KDM8, CDK1, LOC105371083, ENGASE, ZNF892, LOC124903931, SSU72-AS1, PPP3R1, CD274, NRBF2, MGMT, PIK3R2, IFT52, MTERF3, UBIAD1, ZFR, APLP2, GALNT11, DNAI7, FBXO8, MRPS5, SEC61B, SLC6A6, RNVU1-18,
PARP11, MYL6B-AS1, MDM2, TMEM63A, TAF8, LPAR1, CKS1B, FAM43A, DDX39B-AS1, RAPH1, RPP30, ABHD8, TGFBRAP1, SF3B4, MAP7D1, DRC10, AC068580.1, UBE2D2, SMG1P3, REXO5, MIR4736, RORA, ARHGEF37, ARMC7, USP1,
NDUFS5, PIGF, HSD17B6, PKN2-AS1, NSDHL, ENSG00000277830, POFUT2, ENTPD6, PM20D2, BTG2, ADAM18, MIR3188, SMCHD1, ZNF227, COA5, L2HGDH, POGLUT2, ARV1, ATP5MF-PTCD1, VPS4A, DDX50, BTBD7, ATP6V0A2, SMIM13, RNF26,
LBR, USP37, NELFCD, TANGO2, ENSG00000258777, OTULIN, ENSG00000267676, CSNK2A1, RNF130, AL034428.1, PEX2, UXS1, SRP19, GNB1-DT, PRDX4, IFT56, ZDHHC3, VKORC1L1, RPS10-NUDT3, AC010761.6, RRP7A, RNA5SP283, INO80C, TMCO6, TPT1,
SERPINB1, LRRC42, RPS19BP1, NCAPD2, ENSG00000225981, EMC1-AS1, ENSG00000272410, TNPO1, ENSG00000248101, USP7, EYA3, TPM3P9, GBA2, CREB3, ZBED8L, TBC1D12, AC010997.2, GLA, EMILIN2, RBAK, GUCD1, ATG4D, DNAJA2, PRELID2, MGST1,
AP3S1, ZFAND3-DT, CREBL2, ITGB2, ENSG00000224157, RPS27L, MRPL44, ZNF100, PCTP, PSMD4, CLK3, HUWE1, CDC37L1, CCND2, ENSG00000251279, SELENOO, MARK3, RPL5, CAPN14, RC3H1-DT, MBD3L1, RABL2B, TMEM219, PYCR3, CHMP4B
